Organism: Homo sapiens
Source: PTMsigDB
Category: kinase substrate sites curated by PhosphoSitePlus

Substrates and sites (20):
- ATF2 (activating transcription factor 2): T69; T71
- BCL2L1 (BCL2 like 1): S49
- CALU (calumenin): S44; T254; T60; T196; T177
- CASP8 (caspase 8): T273
- CCNB1 (cyclin B1): S133
- CDC25A (cell division cycle 25A): T80
- CDC25C (cell division cycle 25C): S191; S198
- CHEK2 (checkpoint kinase 2): S62; S73
- HIF1A (hypoxia inducible factor 1 subunit alpha): S657; S576
- HSP90AB1 (heat shock protein 90 alpha family class B member 1): S718
- JUN (Jun proto-oncogene, AP-1 transcription factor subunit): S73; S63
- NPM1 (nucleophosmin 1): S4
- OCLN (occludin): S471
- PTEN (phosphatase and tensin homolog): S370; T366
- SNCA (synuclein alpha): S129
- SNCB (synuclein beta): S118
- TOP2A (DNA topoisomerase II alpha): T1343
- TP53 (tumor protein p53): S20
- VRK1 (VRK serine/threonine kinase 1): S342
- YWHAE (tyrosine 3-monooxygenase/tryptophan 5-monooxygenase activation protein epsilon): T208

Kinase: PLK3 (polo like kinase 3)
